SCML4 (Scm polycomb group protein like 4)
Homo sapiens, ChEA3, Enrichr query co-occurrence library

Content: the 300 genes that most often appear with the factor in gene lists submitted for enrichment analysis

Co-occurring genes (299):
CCR7, AURKB, RIPOR2, LEF1, IL7R, CXCL10, SMIM29, CXCR4, PTP4A3, NCOA3, SELL, BCL11B, ABLIM1, PLPPR3, LCK, HECA, DLEC1, FOS, LRIG1, RASGRP1, PXDN, MRTFA, TRIB2, HHAT, TCF7,
ST6GAL1, CD2, TRAF3IP3, IPCEF1, SPOCK2, BACH2, ITK, ETS1, ARL4C, TENT5C, PRDM1, PIK3IP1, SORL1, IKZF3, TINAGL1, EGR1, ITGA4, TRAF3, CELSR1, FYB1, PRKCB, DOCK10, THEMIS, ARID5B, RGS18,
LGALS13, LGALS12, CHD6, RASGRP2, INPP4B, S1PR1, PTPRC, SGK1, HOOK2, CD96, AFF3, IL16, ANK1, ST8SIA4, CPM, RORA, DPYSL2, CCL5, PDE4D, CD6, HOOK1, PLXNC1, BHLHE40, LTB, CD8A,
FYN, SERPINB8, TNFAIP3, CD44, IRF8, ADAM19, DUSP6, SATB1, ZAP70, PRKCQ, CTSS, SKAP1, KIF21B, SYNE1, DDIT4, BTG1, ELMO1, CD83, BTG2, PDE4B, CD3D, FCMR, STAT4, BTLA, LPAR1,
SOCS3, PKN1, BCL11A, EBF1, CACNA1A, PCDHB16, CADPS2, DDR2, SLAMF6, CXXC1, HOPX, FOXP1, DPP4, CAMK4, CYTIP, PPP1R16B, FGL2, GRAP2, ARHGAP15, RHOH, ISG20, LY9, RGS2, TOX, NT5E,
RGS1, FMO4, CCND2, CD69, ABTB3, SIDT1, CD247, TXNIP, ITGA6, ST8SIA1, IRF4, KLHL7, PREX1, PDPK1, NPPC, JAKMIP1, CD28, THBS1, ITGB2, TRAT1, LAPTM5, BCL2, GPR171, CD27, IKZF1,
ARHGEF3, CD52, CD74, MKI67, MS4A2, ITM2C, ZFP36L1, VCAN, TOX4, EGR2, EPSTI1, FBXO32, PDE3B, SEPSECS, LOXL2, ABCA1, SESN1, DUSP4, GNG2, NLRC5, MYB, ST3GAL1, ANKRD44, ATP1B1, TXK,
SESN3, CD3E, TRPM2, GBP5, CD3G, EMB, TAGAP, LCP2, ZFP36L2, FANCA, HPGD, CDKN1A, ZBP1, MAFB, VAV3, IL10RA, SLFN5, RGS16, ATF3, GATA3, PRNP, PTPN22, EOMES, PYHIN1, CD53,
RUNX3, RASA3, EVL, TCF7L2, IRF1, EPHX1, BCL6, ID3, GBP4, TBC1D10C, GZMA, CTDSP2, LY86, GIMAP4, MPEG1, IQGAP2, RAPGEF4, DGKA, MEF2C, OTULINL, RCSD1, GIMAP6, RUNX1, EGR3, TNFRSF1B,
CHST11, GAS7, CLEC2D, DUSP2, NFIA, CHN2, UTRN, PLEK, ZBTB20, SYNE2, JUN, ITGB7, PAG1, VSIG2, ZFHX3, SYTL2, IFIT2, IFIT3, HIVEP3, SLC2A3, IL2RG, TNIK, KLF2, BIRC3, TSC22D3,
SMAD7, KLF12, CTLA4, CD8B, ADGRE5, PIK3AP1, GSN, GBP2, IL2RB, CD38, KBTBD11, CD180, CD5, FGD3, ICOS, ARHGAP25, SAMD9L, GIMAP7, ID2, RETREG1, MYO1F, HVCN1, IL21R, FOXO1, IGFBP3,
XYLT1, IRS2, ESR1, AIM2, DUSP5, PMEPA1, LAX1, CORO1A, TGM2, TNC, ATP8A1, ITGAL, MAF, GPR18, SLC8A1, NRXN1, AHNAK, LGALS3, EPHA4, NR4A2, KLF4, CD22, ANK3, ZEB2
